Organism: Homo sapiens
Source: ChEA3 tissue library, urinary
Content: genes co-expressed with the factor in samples of this tissue

Co-expressed genes (300):
MYSM1, MCM9, ESR2, GTF2IP12, RP11-646I6.3, THADA, ZYG11A, PFN1P2, RP11-33B1.1, CD160, AC124914.3, ZNF619, MASP2, TRMT44, ZNF852, ARGFXP2, NSUN3, ZNF587B, GDAP2, NSUN4, ZNF790, PDHA1P1, AC012513.4, ZNF678, RP5-1065J22.4,
CCSAP, ZNF621, GLRA1, RP11-226E21.4, AFG2A, RP11-849H4.2, HYCC2, ORC2, ZMYM6, NGLY1, MARK2P8, OAZ3, PROX2, RP11-551L14.4, HNRNPA1P68, TTF2, FTH1P24, ZNF283, ZNF546, HSPE1P27, ZSCAN20, ZNF234, ZRANB3, ZNF207, AC010980.2,
AC007040.11, ZNF529, DGKE, ZBTB37, ANGEL2, RP11-451F14.1, RSKR, RP11-504P24.3, SHQ1, ZNF969P, THAP9, GEN1, LRRC8B, TMPPE, BMS1P1, TMEM161B, CFAP44, ZNF101P2, ZNF417, TIMM23B, NEK4, RP11-641C17.3, CENPC, CLDN20, GGNBP1,
UBE2FP3, ZBTB40, ZNF549, PHB1P12, RP11-345P4.6, CD101, CEP350, RC3H1, DNAJB7, CTD-2083E4.5, NYAP2, ALOX12P2, RP11-723O4.6, PRSS48, ALMS1, LINC01347, ZNF543, KCNJ13, RP5-1059H15.1, DDX50P1, RGPD8, SKINT1L, AL365202.1, FNBP1P1, CEP97,
RP11-101O6.2, MTERF1, DHX57, SRP72P2, SMG1, EXOC8, EDRF1, AC109486.1, CEP152, RP11-46A10.6, GTF2H2C, SYDE2, DLEU1, AKAP19, RP11-386I23.1, NAA25, INO80D, ZNF721, MCPH1, LIMD1, RP11-453N18.1, UTP25, TPM3P9, ERVFRD-1, SYCP1,
PLEKHM3, ASB14, MMS22L, S100PBP, WDR5B, TTC21B, SPDYE5, RP11-46A10.8, ARMC8, RP5-966M1.7, AC079807.3, SPATA31G1, RP11-539G18.1, RBM15, CLHC1, ZNF714, GPR75, AL590235.1, CATSPERB, SPICE1, ZNF514, AL023875.1, PP2D1, GCSAM, RP11-553D4.2,
AC012501.3, RP11-474L11.5, POLR1HASP, ELK4, MTHFD2L, PGAM1P5, CCDC66, DIP2C-AS1, GNRHR, NKTR, CCNJP2, PKD2L2, RIF1, ZNF90P1, ZNF573, PDZD9, ULK4, FAM151B, UBE3D, GPR52, ZNF765, ZNF551, DENND6A, ALG10B, SUGT1P2,
MCOLN2, GUF1, SLX4, GK5, GPATCH2L, XX-CR54.1, SLC35A3, SCLY, RP11-214J9.1, EEF1A1P32, VDAC1P8, DUTP7, ZNF460, RP11-536L3.4, CACNB4, RP11-330C7.3, TAS2R30, SCRN3, CLASP2, SLFNL1, RP11-487E1.2, EXOG, ZNF695, ASXL2, RGPD6,
RPL7L1P10, ATR, TM4SF20, RP11-608O8.2, NT5C1B, PRRC2C, LCORL, LINC00680, RP11-479F13.1, EML6, CTD-2026D20.3, USP37, DCDC2B, ACVR1C, XRN1, ZGRF1, ZNF321P, ZNF107, ZNF571, SLC9A7, XKR5, ARHGAP11B, KRT18P57, MAP3K2, FTH1P25,
METTL8, PPARGC1B, ZNF507, OCLM, TRNT1, ZFP30, ZNF736, GVQW1, SPMIP3, RABGAP1L, RP11-576N17.3, RP1-283E3.4, ANKRD18B, STPG2, SPDYE2, RP3-472M2.2, RP11-1023L17.1, AC007326.1, ZNF345, CTD-2206N4.4, RNF32, GPR63, RP11-39E3.5, HSD3BP5, RP11-271C24.3,
PSMD10P1, HSD3BP4, RP3-449O17.1, KCNMB3, OXNAD1, RP11-10L12.2, KHDC4, SFT2D2, EIF4BP5, RP11-75A9.3, SRARP, PA2G4P4, MTARC1, B3GALNT2, RP4-631H13.6, LINS1, RP11-99A14.1, CCDC18, LRP2BP, HAUS3, SPDYE21, CEP135, RP11-687F6.4, POU2F1, RP11-363H12.1,
TOR1AIP2, SUZ12P1, PUS10, AC006116.20, ALG13, EBLN2, METTL6, DUSP19, JRK, SERPINA10, RP11-114M5.1, THUMPD3, DNAH14, AF111168.1, RP11-252A24.2, CCNL2P1, CENPL, TAS2R13, DDI2, TASOR2, DFFB, WDR17, NEU3, THAP6, FANCD2

Transcription factor: LHX4 (LIM homeobox 4)
